Elevated circulating VLDL-C concentration
Homo sapiens, Human Phenotype Ontology gene annotations

The concentration of very-low-density lipoprotein cholesterol in the blood circulation is above the upper limit of normal.

Identifier: HP:0003362
Synonyms: Elevated very-low-density lipoprotein cholesterol concentration; Elevated very-low-density lipoprotein cholesterol level; Elevated very-low-density lipoprotein cholesterol level in blood; Increased circulating very-low-density lipoprotein cholesterol; Increased circulating very-low-density lipoprotein levels; Increased plasma VLDL cholesterol
Parent terms: is a Hyperlipoproteinemia; is a Abnormal circulating VLDL-C concentration

Genes with this phenotype in their diseases (5):
- LPL (lipoprotein lipase): hyperlipidemia, familial combined, LPL related (OMIM:144250)
- APOE (apolipoprotein E): hyperlipoproteinemia type 3 (OMIM:617347)
- LCAT (lecithin-cholesterol acyltransferase): fish eye disease (OMIM:136120)
- UBR1 (ubiquitin protein ligase E3 component n-recognin 1): Johanson-Blizzard syndrome (OMIM:243800)
- APOA5 (apolipoprotein A5): hypertriglyceridemia 1 (OMIM:145750); hyperlipoproteinemia type V (OMIM:144650)
